Gene group: Transcription elongation factor complexes (TEFC)
Species: Drosophila melanogaster
Database: FlyBase gene groups
Identifier: FBgg0001725
Child terms with annotated genes: Elongin complex (ELO) (3); Little elongation complex (LEC) (4); Tho complex (THO-C) (5); 7sk small nuclear ribonucleoprotein (7SKRNP) (5); Rna polymerase-associated factor 1 complex - testis-specific variant (PAF1C-T) (5); Positive transcription elongation factor complex b (P-TEFB) (2); Super elongation complex (SEC) (4); Drb sensitivity-inducing factor complex (DSIF) (2); Fact complex (FACT) (2); Rna polymerase-associated factor 1 complex (PAF1C) (5); Negative elongation factor (NELF) (4)

Elongin complex (ELO) (3):
- EloA (Elongin A)
- EloB (Elongin B)
- EloC (Elongin C)

Little elongation complex (LEC) (4):
Ice2, Su(Tpl), Eaf, Ice1

Tho complex (THO-C) (5):
- Hpr1 (Hpr1)
- tho2 (tho2)
- thoc5 (thoc5)
- thoc6 (thoc6)
- thoc7 (thoc7)

7sk small nuclear ribonucleoprotein (7SKRNP) (5):
bin3, Hexim, Larp7, snRNA:7SKa, snRNA:7SKb

Rna polymerase-associated factor 1 complex - testis-specific variant (PAF1C-T) (5):
CG3909 CG12674 CG6220 CG10887 CG9899

Positive transcription elongation factor complex b (P-TEFB) (2):
- CycT (Cyclin T)
- Cdk9 (Cyclin-dependent kinase 9)

Super elongation complex (SEC) (4):
- Eaf (ELL-associated factor)
- ear (ENL/AF9-related)
- lilli (lilliputian)
- Su(Tpl) (Suppressor of Triplolethal)

Drb sensitivity-inducing factor complex (DSIF) (2):
- spt4 (spt4)
- Spt5 (Spt5)

Fact complex (FACT) (2):
dre4 Ssrp

Rna polymerase-associated factor 1 complex (PAF1C) (5):
atms, Atu, Ctr9, Rtf1, hyx

Negative elongation factor (NELF) (4):
Nelf-A NELF-B Nelf-E TH1
